trpv3
Homo sapiens, Harmonizome dataset GeneRIF Biological Term Annotations

transient receptor potential cation channel, subfamily V, member 3. This gene product belongs to a family of nonselective cation channels that function in a variety of processes, including temperature sensation and vasoregulation. The thermosensitive members of this family are expressed in subsets of sensory neurons that terminate in the skin, and are activated at distinct physiological temperatures. This channel is activated at temperatures between 22 and 40 degrees C. This gene lies in close proximity to another family member gene on chromosome 17, and the two encoded proteins are thought to associate with each other to form heteromeric channels. Multiple transcript variants encoding different isoforms have been found for this gene. [provided by RefSeq, Apr 2012] (NCBI Entrez Gene Database, 162514)

Set type: biological term
Association: gene-biological term associations from literature-supported statements describing functions of genes
Measurement: association by literature curation

Genes (5):
TRPM8, TRPV1, TRPV2, TRPV3, TRPV4
